# GLIS1 (GLIS family zinc finger 1)

Organism: Homo sapiens
Source: ChEA3 tissue library, fibroblast
Content: genes co-expressed with the factor in samples of this tissue

Co-expressed genes (300):
ZNF536, TMEM273, AMMECR1L, RPS4XP3, UBE2M, AP000357.4, MUC5B, ATG4A, GOLGA8G, ANKFN1, PLA2G5, RP11-112J1.1, RP11-34P1.1, A1CF, TMEM233, RASD2, INO80B, TAF1, ZC3H8, ALG3, CALCB, RP11-435I10.4, GPAT3, PLA2G10, FUT2BP,
RIMKLA, ZNF605, USP3, PAPOLB, MPPE1, SMARCD3, ADAM29, HMGB1P8, C1orf94, RP11-133K1.1, WNT7B, RPL15P2, COX6A1P2, CFAP74, GOSR2, CABLES2, INTS3, ERMN, CNOT6, MBD3, KCNJ10, C1orf159, TARM1, PDE4C, POLD4,
KCNJ12, TPRN, FNBP1, CSAD, HAP1, CENPBD2P, FBXL8, RP11-74C1.2, RP11-819M15.2, EOLA2, LUC7L, PAQR7, BORCS7, COX15, RAB1B, PRKAG2, ZNF701, RP11-111H13.1, SFPQ, RPS12P2, CSF3R, CTD-2528L19.3, C22orf39, CLGN, CYP3A43,
RUNDC1, FAH, KCTD19, RP11-297L17.6, SAP130, GPX2, TTC8, ATP6V1G1P4, RP11-864N7.2, SPOP, MT1F, CSRP3, BICD2, WIPF1, EIF1AXP1, AGMO, LPP, GAGE12B, FPR1, TCEAL4, MEAF6P1, RP11-889L3.1, DNAAF4, LIMCH1, PPHLN1,
RIOK3, RP11-38C17.1, RP11-153I24.5, KRT18P45, PLD4, RP11-1012A1.7, TTC22, VTI1A, MRPS21P6, RBM22, SESN2, SAT2, GOT1, ZNF503, RP11-15G8.1, KRT42P, ZNF771, KRT18P49, SNX20, ATP6V0D1, PLEKHG2, ATG10, WFDC8, ISL1, GTF2IP11,
USP6, DDX11L16, ZFYVE19, MYCBPAP, RPL10AP6, DNAJB2, YY1AP1, ZBED3, ZNF619, BNIP3P37, RP11-463M14.1, CSPG4P12, WTIP, FUT9, RNF181, ENGASE, FCN1, AC009474.2, POLR3E, MVB12A, PIP4P1, RP13-130D24.1, SLC18B1, DND1, BTBD2,
STK16, SDHAP1, AP5S1, ZRANB1, MEIS2, GSTT1, RUNDC3A, RP11-1079K10.1, NUDCD3, CCDC9B, NDRG2, CABP4, ACOT7, MRTO4, SLC35E4, SUN3, RPS27A, DNAJC22, LINC03042, CARD9, PRR5, CTD-2521M24.4, GPR82, RBM5, YY2,
RP13-15M17.1, MAF, LST1, NTPCR, AGAP1, PFAS, BICDL1, PHLDA3, PDZD2, BIN3, PRAM1, RNF39, MAP3K12, WBP4, ALDOC, CCDC162P, MRPS25, FBXO24, RPL12P38, ISG20L2, SAP30, TBC1D22A, CABP7, ENKD1, PHLDB3,
FASTKD5, RAB31, SCAND2P, ETS1, VOPP1, CFAP97D1, RPL12P47, CREB3L1, ALMS1P1, KB-1247B1.1, MAP1LC3C, METRN, AMIGO2, ANO3, RUSC1, PTMAP6, FAM216B, LRRC28, CTD-2619J13.1, SMUG1, RPL21P24, PHYHD1, RP11-61L23.2, RTN4, BMP1,
APOH, PKIG, DRC3, PLEKHG3, VPS26B, C11orf68, MND1, FABP7, GS1-164F24.1, PCGF2, RMP64, RTL5, TRIM26, RP11-252A24.2, CALCRL, CCDC198, PDZRN3, RP11-366L18.1, POU6F1, IDS, SPDYE17, ERN2, FHOD1, NUMBL, TUBGCP2,
LRRC47, SAMD1, SEPTIN5, TMEM145, CCNB3P1, DCAF7, PPP2R3B, FRMPD1, SLC13A5, RP11-22B23.2, PLXNA3, TERB1, ANO8, RAB21, DNAH10OS, SPG21, RP11-381E24.4, KANK2, RAB3IP, LIMS3, PRKCA, STOML1, ANKS6, KCNN3, ATP6V0C,
DPRXP3, GPAM, RP1-190J20.2, NDUFV1, TESK1, STK4, MTCO3P15, NXN, HDDC3, VPS39, WIZ, ZNF783, RPL27AP, MYL10, AHRR, RP11-540B6.3, LZTR1, TSEN15, KLHL26, AP000936.5, APBA3, AURKA, DSCR8, PTPN21, XIAP
